# regulation of extracellular matrix assembly (GO:1901201)

Organism: Homo sapiens
Source: miEAA, GO Annotations indirect mature

microRNAs (45):
hsa-miR-326, hsa-miR-5196-3p, hsa-miR-627-3p, hsa-miR-204-5p, hsa-miR-5695, hsa-miR-1277-3p, hsa-miR-34c-5p, hsa-miR-4793-5p, hsa-miR-30e-5p, hsa-miR-519d-5p, hsa-miR-519e-5p, hsa-miR-935, hsa-miR-30b-5p, hsa-miR-211-5p, hsa-miR-623, hsa-miR-181a-5p, hsa-miR-6761-3p, hsa-miR-4755-5p, hsa-miR-9-5p, hsa-miR-5088-3p, hsa-miR-26b-5p, hsa-miR-30a-3p, hsa-miR-30c-5p, hsa-miR-5006-3p, hsa-miR-200b-3p,
hsa-miR-449a, hsa-miR-200c-3p, hsa-miR-27b-3p, hsa-miR-23b-3p, hsa-miR-335-3p, hsa-miR-30d-5p, hsa-miR-101-3p, hsa-miR-34a-5p, hsa-miR-410-3p, hsa-miR-10b-5p, hsa-miR-515-5p, hsa-miR-129-5p, hsa-miR-144-3p, hsa-miR-296-5p, hsa-miR-34b-3p, hsa-miR-139-5p, hsa-miR-146a-5p, hsa-miR-363-3p, hsa-miR-24-3p, hsa-miR-30a-5p
